# IRAK2

Organism: Homo sapiens
Source: Harmonizome dataset Pathway Commons Protein-Protein Interactions
Set type: interacting protein
Association: protein-protein associations from low-throughput or high-throughput protein-protein interaction data
Measurement: association by data aggregation

interleukin-1 receptor-associated kinase 2. IRAK2 encodes the interleukin-1 receptor-associated kinase 2, one of two putative serine/threonine kinases that become associated with the interleukin-1 receptor (IL1R) upon stimulation. IRAK2 is reported to participate in the IL1-induced upregulation of NF-kappaB. [provided by RefSeq, Jul 2008] (NCBI Entrez Gene Database, 3656)

Genes (165):
ARAF, YTHDF2, ARL1, TLR7, UTRN, STT3A, TRAF6, ATP5MF, PEG10, TLR5, BTK, EEF1A1, FOLH1, IRAK3, PSEN1, PDIA5, CDIPT, TNPO1, LONP1, SMURF1, IKBKB, MTHFD1, TIRAP, RBM39, PELI3,
NUCKS1, SACK1F, IKBKG, IMPDH2, NT5DC2, RAP2B, DZIP3, MTDH, UBAC2, KBTBD3, FASTKD5, TARDBP, SARM1, LMNA, TUBB8, RLIM, TOLLIP, ANKRD13A, MYH9, TNFSF9, MME, ALDH3A2, IRAG1, LAMTOR1, CHUK,
MAP2K7, DNAJB12, NF1, HYOU1, NHERF1, MRPS25, PDS5A, CD36, CDC37, KRT10, HRAS, TCAF1, TLR2, FLOT2, HSP90AB1, SSR4, MYD88, NLRX1, ZC3H12C, DIABLO, CLEC4M, BIRC2, IRAK4, CCDC47, MAP3K7,
NEDD4L, STAT3, RUVBL1, TRAF2, FECH, MAGED1, HSPA8, TLR6, SDF4, ARMC10, TLR10, TLR8, XIAP, COQ8A, PPP3CB, BAG3, RPS10, RPL30, CPSF6, UBR1, H2AC13, HSP90AA1, UBC, YTHDC2, OPA1,
RUVBL2, NDUFB4, CSTF1, ITCH, TRIM32, TOMM70, MRPL44, PCNA, IL1R1, PELI1, RBBP4, TNFAIP3, FAHD1, LTN1, TOM1L1, VDAC2, TLR4, FAM234A, TAB2, NNT, JAK1, HSPA1B, SNRNP200, TICAM2, HSPB1,
IQCB1, ZMPSTE24, FAAH, INPP5D, ATP12A, CLGN, RPS23, TLR3, LY96, TMT1A, CDK5RAP3, MAP2K3, RPTOR, IRAK1, XRCC5, MAP2K4, SESTD1, NFXL1, NDUFA9, SAMHD1, IQSEC1, SLC16A1, TM9SF1, ZC3H12A, SMAD2,
RHOT1, GHITM, MAP2K6, TLR9, CD14, ABCB6, YTHDF1, PELI2, UBR2, NDUFA10, PJA1, WRNIP1, NOLC1, POTEH, SRSF11

Link: http://www.ncbi.nlm.nih.gov/gene/3656
